ZNF570
Homo sapiens, miEAA, miRTarBase mature

microRNAs (18):
- hsa-miR-139-3p
- hsa-miR-30c-1-3p
- hsa-miR-30c-2-3p
- hsa-miR-3192-5p
- hsa-miR-377-5p
- hsa-miR-4252
- hsa-miR-4537
- hsa-miR-455-3p
- hsa-miR-490-3p
- hsa-miR-5694
- hsa-miR-6086
- hsa-miR-6499-3p
- hsa-miR-6516-5p
- hsa-miR-6731-5p
- hsa-miR-6788-5p
- hsa-miR-6878-5p
- hsa-miR-7851-3p
- hsa-miR-8085
